Organism: Caenorhabditis elegans
Source: Alliance of Genome Resources disease annotations
Evidence codes: IEA electronic annotation

Associated genes (1):
- K02F3.2 (putative calcium-binding mitochondrial carrier K02F3.2): implicated via orthology, IEA based on SLC25A12 (Hsa), Slc25a12 (Mmu)

Disease: developmental and epileptic encephalopathy 39
A developmental and epileptic encephalopathy characterized by global developmental delay apparent in early infancy, early-onset seizures, hypotonia, poor motor function, and hypomyelination in the brain that has material basis in mutation in the SLC25A12 gene on chromosome 2q31.
Identifier: DOID:0080349
Synonyms: AGC1 deficiency; aspartate-glutamate carrier 1 deficiency; DEE39; early infantile epileptic encephalopathy 39; EIEE39; epileptic encephalopathy with global cerebral demyelination
Parent terms: is a early infantile epileptic encephalopathy; is a autosomal recessive disease; is a developmental and epileptic encephalopathy; is a mitochondrial metabolism disease; is a Hereditary Central Nervous System Demyelinating Diseases
